Organism: Danio rerio
Source: Gene Ontology annotations
Aspect: cellular component
Evidence codes: IBA biological aspect of ancestor; ISS sequence or structural similarity

Genes annotated directly (2):
- itfg2 (integrin alpha FG-GAP repeat containing 2): part of, IBA
- kics2: part of, ISS; IBA

GO term: KICSTOR complex
A protein complex that regulates the TORC1 signaling pathway in response to nutrients. The KICSTOR complex is composed of KPTN, ITFG2, C12orf66 and SZT2.
Identifier: GO:0140007
Parent terms: is a protein-containing complex
